Organism: Xenopus tropicalis
Source: Gene Ontology annotations
Aspect: cellular component
Evidence codes: IBA biological aspect of ancestor

Genes annotated directly (2):
- cdc42bpa (CDC42 binding protein kinase alpha): is active in, IBA
- LOC100497498: is active in, IBA

Further genes annotated to more specific terms (27):
ldb3, actn1, lpp, pdlim5, dst, zyx, myl9, dctn4, evl, dixdc1, ablim3, fam107a, fhl3, pdlim4, xirp1, daam1, afap1, pdlim1, acta1, limch1, ablim1, palld, gas2l2, fblim1, pdlim3,
xirp2, gas2l1

GO term: actomyosin
Any complex of actin, myosin, and accessory proteins.
Identifier: GO:0042641
Synonyms: actomyosin complex; actomyosin structure
Parent terms: is a cellular anatomical structure; part of actin cytoskeleton
Child terms with annotated genes: stress fiber (27)
